Rac protein signal transduction
Xenopus tropicalis, Gene Ontology annotations

An intracellular signaling cassette in which a small monomeric GTPase of the Rac subfamily relays a signal.

Identifier: GO:0016601
Synonyms: Rac mediated signal transduction
Parent terms: is a small GTPase-mediated signal transduction
Aspect: biological process
Evidence codes: IBA biological aspect of ancestor

Genes annotated directly: involved in, IBA (4):
garre1 nisch rac3 rhog
